microRNA set: compartment pattern specification (GO:0007386)
Species: Rattus norvegicus
Database: miEAA, GO Annotations indirect mature

microRNAs (2):
rno-miR-34a-5p, rno-miR-34a-3p
